Disease: AL-RAQAD SYNDROME
Species: Homo sapiens
Database: DisGeNET, all sources
UMLS: C4085595
Class: Disease or Syndrome

Score 0.3 or more (1):
- DCPS (decapping enzyme, scavenger)

Score 0.1 to 0.3 (3):
FOXC1, PITX2, GSEC

Score below 0.1, mostly text-mined (13):
DLX2, CYP1B1, ENPEP, FOXJ1, HMGN2, IL6, MYOC, PRKCA, PRKCB, TNF, PER2, SLC9A6, PRRT2
